Choline Deficiency
Homo sapiens, Harmonizome dataset DisGeNET Gene-Disease Associations

Link: https://www.disgenet.org/browser/0/1/0/C0008412
Set type: disease
Association: gene-disease associations curated from genetic association studies
Measurement: genetic association by data aggregation from genome-wide association and other genetic association studies

Genes (16):
CASP3, CHDH, DNMT1, DNMT3L, GAB2, GABPA, GSTK1, MBD2, MLYCD, MTHFD1, MUC1, NFE2L2, PEMT, SLC44A1, SLCO6A1, TP53
